GO term: supraspliceosomal complex
Species: Sus scrofa
Database: Gene Ontology annotations
Description: Multicomponent complex of RNA and proteins that is composed of four active spliceosomes, termed native spliceosomes, connected to each other by the pre-mRNA. The supraspliceosome is the nuclear machine where the pre-mRNA processing takes place, like the 5'-end capping, 3'-end cleavage, splicing and editing.
Identifier: GO:0044530
Synonyms: supraspliceosome complex
Parent terms: is a spliceosomal complex
Aspect: cellular component
Evidence codes: IEA electronic annotation

Genes annotated directly (2):
- ADAR (adenosine deaminase RNA specific): part of, IEA
- UPF1 (UPF1 RNA helicase and ATPase): part of, IEA
